mat1
Homo sapiens, Harmonizome dataset GeneRIF Biological Term Annotations

Set type: biological term
Association: gene-biological term associations from literature-supported statements describing functions of genes
Measurement: association by literature curation

Genes (12):
CCNH, CDK7, DDR1, DMAP1, FPR2, HLA-A, MLANA, MNAT1, MTA1, PML, RUNX1T1, ST14
